Phenotype: Multiflagellar spermatozoa
Species: Homo sapiens
Database: Human Phenotype Ontology gene annotations
Description: Spermatozoa with multiple flagella attached to the sperm head.
Identifier: HP:0034309
Synonyms: Multi-tailed spermatozoa
Parent terms: is a Abnormal sperm tail morphology

Genes with this phenotype in their diseases (4):
- FKBP6 (FKBP prolyl isomerase family member 6 (inactive)): spermatogenic failure 77 (OMIM:620103, 3/4)
- CT55 (cancer/testis antigen 55): spermatogenic failure, X-linked, 7 (OMIM:301106, 2/2)
- AURKC (aurora kinase C): spermatogenic failure 5 (OMIM:243060, 2/2)
- CCDC146 (coiled-coil domain containing 146): spermatogenic failure 94 (OMIM:620850, 2/2)
